# spinocerebellar ataxia 2

Organism: Homo sapiens
Source: Alliance of Genome Resources disease annotations
Evidence codes: IAGP association of genotype and phenotype; IEA electronic annotation

An autosomal dominant cerebellar ataxia that is characterized by ataxia, bulbar palsy, peripheral neuropathy chorea and muscle atrophy, has material basis in mutation in the ATXN2 gene.

Associated genes (2):
- ATXN2 (ataxin 2): implicated via orthology, IEA based on Atx2 (Dme), Atxn2 (Mmu) | implicated, IAGP
- ATXN2L (ataxin 2 like): implicated via orthology, IEA based on Atx2 (Dme)

Identifier: DOID:0050955
Synonyms: olivopontocerebellar atrophy 2; olivopontocerebellar atrophy, Holguin type; olivopontocerebellar atrophy II; OPCA2; SCA2; spinocerebellar ataxia, Cuban type
Parent terms: is a autosomal dominant cerebellar ataxia; is a olivopontocerebellar atrophy
